spectrosome
Drosophila melanogaster, Alliance of Genome Resources curated wild-type expression

Small and spherical fusome found on the anterior region of the germline stem cell or cystoblast, in region 1 of the germarium. It becomes branched in the progeny of the latter, in the cyst cells.

Identifier: FBbt:00005411
Parent terms: is a fusome
Child terms with annotated genes: nurse cell spectrosome (1); spermatocyte cell spectrosome (2)

Genes expressed here (2):
- hts (hu li tai shao): (adult stage, immunohistochemistry) PMID:14973291; (adult stage, immunohistochemistry) PMID:14973292
- par-1 (par-1): (adult stage, immunohistochemistry) PMID:22024320; (spermatogenesis, immunohistochemistry) PMID:22024320

Further genes annotated to more specific terms (2):
- Fas3 (Fasciclin 3)
- alpha-Spec (alpha Spectrin)
